NFATC4 human tf ARCHS4 coexpression
Homo sapiens, Enrichr library ARCHS4 TFs Coexp

Set type: genes whose expression correlates most with the named gene across public RNA-seq samples
Resource: http://amp.pharm.mssm.edu/archs4

Genes (299):
ADAMTS7, SERPINH1, COLEC12, COL6A1, TEAD1, SMO, FBLN1, TRAM2, TGFB1I1, DDR2, ATN1, KIRREL1, RECK, B4GALT2, LGALS1, RPS6KA2, SHC1, GPC1, PODN, LAMB1, DKK3, ADAMTS15, COL16A1, CCDC80, LOXL1,
ITGB5, GPX8, SSC5D, PARVA, SPARC, FOXF2, CALD1, RCN3, KDELR1, FKBP9, DMPK, ADGRA2, LLGL1, EVC, PTMS, ARHGEF17, NR2F1, TAGLN, COL5A2, FSTL1, NDST1, MRC2, COL4A5, MXRA7, LAMA2,
CNOT12, NID2, FZD1, CCN1, KRT18P63, THBS1, TSPAN4, PCDH18, ITGBL1, IL1R1, MFGE8, ITGA11, PKDCC, C1R, QSOX1, FZD2, B3GNT9, AC009336.19, AEBP1, STC2, YAP1, SELENON, OLFML1, MEDAG, IGFBP4,
SCARF2, BGN, LTBP4, PDLIM7, ALDH1L2, MXRA8, CLIC4, CPXM2, TBX18, FBXL7, ZC3H7B, CTIF, EFEMP2, ASAP3, TSPAN9, ATP2B4, ZNF358, COL1A1, HIC1, NBL1, COL3A1, DAB2IP, ADAMTS2, FRMD6, FBLN2,
SEPTIN11, PTGIS, DENND2B, OSR2, TPBG, PLOD1, ELN, OSR1, TRIOBP, VEGFC, VAT1, MARVELD1, LAMC1, C1S, CUL7, SLC12A4, MXRA5, ADAMTS1, TNS2, PLPP3, SLIT3, SLC16A2, DLC1, THBS2, PAMR1,
TWIST2, DBN1, EHD2, LRP1, TIMP2, FN1, SMTN, LAYN, MYL9, SOD3, ZCCHC24, CREB3L1, CDC42BPB, P3H1, PRRX1, EFS, GAS1, CRTAP, FGFR1, GAS6, PTK7, SULF1, GLIS2, COL12A1, MEGF6,
BMP1, FKBP10, POFUT2, OBSL1, NOTCH3, EVA1B, SH3BP4, RRAS, ANTXR1, MEGF8, COL15A1, UNC5B, CPZ, HDLBP, CYBRD1, CALU, THBS3, GREM1, TPM4, MOXD1, CD248, SVEP1, TGFB2, KANK2, EDNRA,
AMOTL2, COL1A2, SCARA3, COL18A1, LOX, CHPF, LRRC32, ARHGEF25, NLGN2, RP11-170N16.1, ARHGEF40, TMEM119, CYB5R3, HEG1, CACNA1H, IGFBP5, PLXNB2, CD276, COL4A2, MKX, TWIST1, MFAP2, PCOLCE, PDGFRA, EMILIN1,
SNED1, FBN1, HTRA1, SEMA5A, P3H3, CDH11, ANGPTL2, LTBP1, LZTS2, SH3PXD2A, DOCK1, BOC, SNAI2, PTPRS, IRS1, COPZ2, ADAM33, CTSK, SNX33, LAMB2, COL6A3, GPSM1, PCDHGA12, TBC1D16, ZNF219,
PSG5, MYO1C, PRRX2, CCN4, RCN1, SIX5, TWSG1, NPY2R, PLXNA1, LTBP2, LTBP3, GLT8D2, FBLN5, SH3PXD2B, CKAP4, BDKRB2, LPAR1, CAVIN1, TEAD3, HTRA3, ABL1, COL6A2, PRELP, DCHS1, SYDE1,
DCN, MMP2, ISLR, GPR107, IGFBP2, APP, NID1, COL14A1, TEAD2, MEOX2, PHLDB1, ARPC3P5, BCAR1, ATP8B2, NCKAP5L, VIM, VASN, SORBS3, AFAP1, SLC2A10, MFAP4, FERMT2, ECE1, CERCAM, RHBDF1,
LAMA4, PXDN, TMEM47, MYLK, CYTH3, NYNRIN, MMP14, FMOD, CD81, MRGPRF, GPR176, WNT5B, COL5A1, EXT1, CLMP, ZDHHC8, CD151, RARG, DKK2, CEMIP, THY1, ADAMTSL1, LOXL2, ACKR4
